Organism: Rattus norvegicus
Source: miEAA, GO Annotations indirect mature

microRNAs (4):
rno-miR-150-5p, rno-miR-203a-3p, rno-miR-29a-3p, rno-miR-29b-3p

microRNA set: positive regulation of vascular endothelial growth factor signaling pathway (GO:1900748)
